Term: neurodegeneration with brain iron accumulation
Species: Homo sapiens
Database: DISEASES (Jensen lab), knowledge channel; confidence from 1 to 5
Description: A neurodegenerative disease characterized by progressive iron accumulation in the basal ganglia and other regions of the brain, resulting in extrapyramidal movements, such as parkinsonism and dystonia.
Identifier: DOID:0110734
Synonyms: NBIA; neurodegeneration with brain iron accumulation (NBIA)
Parent terms: is a neurodegenerative disease; is a iron metabolism disease; is a neuroaxonal dystrophy
Child terms with annotated genes: neurodegeneration with brain iron accumulation 2B (1); neurodegeneration with brain iron accumulation 3 (1); neurodegeneration with brain iron accumulation 4 (1); neurodegeneration with brain iron accumulation 5 (1); pantothenate kinase-associated neurodegeneration (1)

Genes annotated directly: confidence 5, MedlinePlus (5):
C19orf12, FTL, PANK2, PLA2G6, WDR45
